Organism: Homo sapiens
Source: Harmonizome dataset GEO Signatures of Differentially Expressed Genes for Diseases
Set type: disease perturbation
Association: gene-disease associations by differential expression of gene following disease perturbation
Measurement: gene expression by microarray

Increased expression (300):
MBTPS2, PRKAG2, VAC14, ARMC9, SAXO2, VN2R1P, SACK1F, DUSP22, FZD9, LRFN3, LMO2, LOC145678, RHCG, FGF10, CFAP52, PLA2G4F, LAX1, KLC4, MMP11, MTREX, CAMSAP1, LITAF, PLXND1, PEX13, FXR1,
WDR91, COG4, ZNF331, ANK3, CCR10, REEP3, LSM4, VN1R4, ISY1, RIOX2, LTB, ANKAR, GPR162, ICAM1, LRP6, ABCG4, CCL7, PLBD2, PTPN6, MEX3B, CFAP126, TMEM132E, PRPF18, IQUB, CYBB,
DHTKD1, TMEFF2, NANS, DAZAP2, HBB, KPNA4, LHX6, MTPN, MS4A15, NTF3, LOC158863, COQ8A, RAD23B, DEGS1, SIAH2, DUSP26, AK4, MC2R, MDM2, RUNX1-IT1, FASN, GFPT1, SLC51A, KRT17, NFIX,
SEL1L, ZNF610, TMEM38B, TNPO2, STXBP2, ACTR1B, SERP1, TRAF1, TBC1D19, FXYD6, LOX, SSX2, DDX28, KCNIP4, KCNK2, GLCCI1, ACVR2A, DRC3, DAB1, BICC1, OPTC, TAC3, H1-8, PDIA4, NHERF1,
YWHAQ, C2CD3, INCENP, MISFA, PFKFB4, NR2C1, KL, E2F1, GNG4, ZNF606, TAB2, ZNF655, GPR82, HAUS8, KHDRBS2, DST, C16orf82, JPT1, SNX33, LIMA1, SLC7A9, B4GALNT4, TMEM134, LIN52, NUBP1,
HOXB7, DMD, C1QTNF2, EDF1, SPTA1, ANP32B, FAM53B, COG6, PON1, BIN2, SRFBP1, DGKG, TTC27, RALGAPA1, ARHGEF4, ACSL5, PACSIN2, COX6B2, SLCO6A1, KIAA0040, LYPD6, ZBTB4, FKBP8, KIF1C, ZNF277,
GDPD5, SAMTOR, STXBP3, KCNA3, CBX7, BRIX1, SREBF1, TOE1, PLEKHG3, HLA-E, COL4A1, NCEH1, SCAF8, RIN3, CAPRIN1, RGS17, PCGF6, SURF6, GLIPR1L2, NFX1, NKAIN4, FASTKD2, CFAP418, HNF4A, MCF2L,
THAP3, CC2D1A, TTC9B, USP9X, MELK, TRPM2, NECAB3, KGD4, CYP1A2, FLJ44896, ZNF101, BUB1, PRX, CDC42BPB, PSD, KLK15, MCM4, POGZ, PABIR2, TNIK, COQ8B, EMD, ERCC1, GARIN5B, PROC,
SRPX, FGF9, MRPS5, LATS2, LINC01599, SMARCD3, MCAM, SSPN, BLK, BIN3, DCPH1, PTS, RERE, ACR, SPRY2, RASL11A, GCKR, NFYA, SLBP, PMS2P4, LOC91450, PXN, IMMT, PRRG1, ANGPTL2,
HAPSTR1, ADGRF4, TMEM68, CCS, PGGHG, ZC3H3, FIBCD1, LIPK, CHSY1, KPNA1, HCG9, TUG1, CCNO, MAFA, OPRL1, NECTIN2, KRTAP4-2, CIT, PMM1, WDPCP, KIF3C, PPP1R3E, SERPINB4, PIK3R3, IL2RG,
PHTF1, BET1L, PMF1, SLC7A11, PIK3C2G, ALDH18A1, RFT1, LYPLA1, THOP1, TRMT10C, EIF3L, WDR45, ADAMTS5, FRMD7, ADORA1, RIPOR3, RPL37P3, CSNK1A1, RHPN2, SESN3, NOL9, TULP4, CD99, MAPK1, E2F8,
STOML1, ELAC2, CASQ2, GDAP2, GTPBP3, YWHAB, ZNF695, OAZ1, FITM1, NR5A2, C14orf132, TPTE2, COPZ1, SCARA3, LAT, ODR4, ACAP2, ADH7, NDC80, CTSD, CHRM4, KRCC1, ZNF562, EDARADD, LAPTM5

Decreased expression (300):
ADAM29, ATOH7, LOC158402, GPRASP1, PEBP1, PHLDA2, CHIT1, SERPINB9, GULP1, CD46, GPX8, GRM3, C1orf210, CHRNA4, FRMPD1, LOC100507521, PPP1R7, CETN1, HIF1AN, CSF3, PSG7, SYN1, APEX2, TUBE1, CD70,
MYH8, MFSD6, DSCR8, TMEM50A, PCDHB15, MAB21L1, ALOX12B, MED10, NMUR1, TGFB3, DDX47, TNFRSF10B, PRRC1, KANK1, CD81, UBE2D3, C3orf38, MPDZ, TANK, TNFRSF12A, VPS13C, PDAP1, UFSP1, RNASEH2A, TTLL10,
HTR6, GSTT1, POFUT3, NPPB, TRAT1, LOC100129520, TLCD5, CEBPA-DT, PITPNC1, LOC728147, PDHA1, PCED1A, ADAMTSL1, SLC11A2, MCMDC2, VIPR2, LCLAT1, UBE2V2, CWH43, FANCL, FANCC, SNAPC1, ARPC5, MMP16, TSC22D1,
ATP5PO, ASB1, OR10A4, LOC100132004, NFS1, C1QL3, JPH3, SLIRP-OT1, TUBA4A, GAP43, PLEKHG1, OR1L3, REG3G, ACER3, MXD3, ABCB5, CITED1, HAO1, C11orf16, LOC100288181, FXYD1, CASP1, KCNN3, XYLB, MAML1,
FAM43B, CSTL1, KATNIP, TP53INP2, CHST14, DLK1, NAPB, PCDHGC4, KCTD19, RP1, OR2AP1, MAML2, ADGRF3, ZNF672, SLC44A3, GRIA4, PEX3, PAX2, FANCI, KCNA4, CD1D, ENAM, TFIP11, PBRM1, DMRTA2,
ARHGAP28, CPVL, LOC100132167, ATG16L1, DGCR6, OAZ3, SEMA4D, RAB34, LOC100128288, HAUS5, ACYP2, MOV10L1, FKBP3, NARF, FAM47A, C6orf47, CMTM8, ZCRB1, TMEM147, GATA4, RYK, AATF, TTLL1, LAMA2, UBE2J2,
FAR1, EIF2B1, LOC100505851, GPRASP3, WEE1, SPECC1, ALDH3B2, CEP152, RTL9, LGR4, CHODL, RSU1, U2SURP, NDE1, UBN1, ACTN4, LOC727944, YBX1, IFNA8, RNF123, FETUB, FOXP4, FBXO39, HAPLN4, PTBP2,
ZNF383, SCPEP1, LOC402125, ZNF627, EYA1, QARS, TBC1D16, CMTM3, MYSM1, UBXN8, SEC62, CALCB, TMEM229B, DPY30, GK5, ACTB, ARK2N, MYOF, HECTD4, IL6, COL6A5, PCDH7, SEMA4G, WSB1, COPA,
ANKRD62, SNX2, SYK, KLK7, GIN1, NPL, SMARCC1, MCL1, HCFC2, ADIPOQ, NDUFB5, FOXG1, CYBC1, POLR3K, HIF1A, TCEAL5, SGSM1, BARX2, IL7, IREB2, PHLDA1, EIF3K, NGRN, OR4K1, ECM1,
SUSD4, EIF2S3, TAGLN, APRG1, FNDC8, ALDH7A1, CD47, RPL3, NFAM1, SCCPDH, MARK2, TRAPPC2L, SIT1, FFAR2, TWSG1, EPPK1, SCGB1C1, ARHGAP8, TMED10, AUP1, ALOX15, CXCL12, RHBDD1, OR4C16, SIPA1L1,
SLC36A2, CEACAM6, TTBK1, MEPE, TP53INP1, FGF16, ACTR1A, MLLT11, PUM3, PLA2G4A, CAPN14, RASSF2, SLC44A4, B4GALNT2, PDXDC1, RAPH1, MORC2, PURB, HOMER2, MORN2, SLC6A9, OAZ2, VPREB1, TCAP, FLJ12120,
TUBG1, TM2D2, PACS2, PCDHGA2, TTR, DIABLO, LHFPL3-AS2, SPINK4, SMPD1, FBLN7, CADM2, USP8, LRP4, C19orf18, CIMIP6, PRKAB1, CKMT1B, KRT20, OLIG1, MYO5C, NRP1, TCAF1, KIF5A, EML4, BAG1

Set: Gastrointestinal stromal tumor_Gastric Tissue_GSE15966
Study: GSE15966
Link: http://www.ncbi.nlm.nih.gov/geo/query/acc.cgi?acc=GSE15966
